# bioactive

Organism: Homo sapiens
Source: Harmonizome dataset GeneRIF Biological Term Annotations
Set type: biological term
Association: gene-biological term associations from literature-supported statements describing functions of genes
Measurement: association by literature curation

Genes (102):
- CSTB (cystatin B)
- MMP14 (matrix metallopeptidase 14)
- CYP19A1 (cytochrome P450 family 19 subfamily A member 1)
- CARTPT (CART prepropeptide)
- IL15RA (interleukin 15 receptor subunit alpha)
- CSTA (cystatin A)
- SPINT1 (serine peptidase inhibitor, Kunitz type 1)
- HPGD (15-hydroxyprostaglandin dehydrogenase)
- HSD11B2 (hydroxysteroid 11-beta dehydrogenase 2)
- BMP15 (bone morphogenetic protein 15)
- PLPP2 (phospholipid phosphatase 2)
- HIF1A (hypoxia inducible factor 1 subunit alpha)
- SPINK1 (serine peptidase inhibitor Kazal type 1)
- SPHK1 (sphingosine kinase 1)
- SHBG (sex hormone binding globulin)
- NOS3 (nitric oxide synthase 3)
- NR1I3 (nuclear receptor subfamily 1 group I member 3)
- SCUBE2 (signal peptide, CUB domain and EGF like domain containing 2)
- PAPPA (pappalysin 1)
- TNFSF10 (TNF superfamily member 10)
- APLNR (apelin receptor)
- PIGF (phosphatidylinositol glycan anchor biosynthesis class F)
- IL6 (interleukin 6)
- PCSK6 (proprotein convertase subtilisin/kexin type 6)
- ENPP2 (ectonucleotide pyrophosphatase/phosphodiesterase 2)
- AHR (aryl hydrocarbon receptor)
- SP3 (Sp3 transcription factor)
- IGF1 (insulin like growth factor 1)
- CRYAB (crystallin alpha B)
- PTH (parathyroid hormone)
- HSD11B1 (hydroxysteroid 11-beta dehydrogenase 1)
- RLN2 (relaxin 2)
- PPARG (peroxisome proliferator activated receptor gamma)
- FLT1 (fms related receptor tyrosine kinase 1)
- IL18 (interleukin 18)
- AOPEP (aminopeptidase O (putative))
- TGFB1 (transforming growth factor beta 1)
- ACHE (acetylcholinesterase (Yt blood group))
- BAX (BCL2 associated X, apoptosis regulator)
- NLRP3 (NLR family pyrin domain containing 3)
- CYP26A1 (cytochrome P450 family 26 subfamily A member 1)
- WARS1 (tryptophanyl-tRNA synthetase 1)
- LEP (leptin)
- SP1 (Sp1 transcription factor)
- NDFIP1 (Nedd4 family interacting protein 1)
- GDF9 (growth differentiation factor 9)
- IL12B (interleukin 12B)
- ASCL2 (achaete-scute family bHLH transcription factor 2)
- MIF (macrophage migration inhibitory factor)
- ACE (angiotensin I converting enzyme)
- SHH (sonic hedgehog signaling molecule)
- CERS2 (ceramide synthase 2)
- C5AR2 (complement C5a receptor 2)
- INS (insulin)
- FN1 (fibronectin 1)
- TAC1 (tachykinin precursor 1)
- TIMP1 (TIMP metallopeptidase inhibitor 1)
- APLN (apelin)
- AZU1 (azurocidin 1)
- IL1B (interleukin 1 beta)
- LTF (lactotransferrin)
- MYLK (myosin light chain kinase)
- SEMA5A (semaphorin 5A)
- GDNF (glial cell derived neurotrophic factor)
- FMOD (fibromodulin)
- TNF (tumor necrosis factor)
- HAMP (hepcidin antimicrobial peptide)
- MIR568 (microRNA 568)
- OMD (osteomodulin)
- NRG1 (neuregulin 1)
- PAFAH2 (platelet activating factor acetylhydrolase 2)
- BCL2L1 (BCL2 like 1)
- PTMA (prothymosin alpha)
- NOX4 (NADPH oxidase 4)
- CD1D (CD1d molecule)
- CD40 (CD40 molecule)
- MIR374A (microRNA 374a)
- SOST (sclerostin)
- CTSD (cathepsin D)
- CHGA (chromogranin A)
- IGFBP1 (insulin like growth factor binding protein 1)
- VEGFA (vascular endothelial growth factor A)
- EDN1 (endothelin 1)
- IL23A (interleukin 23 subunit alpha)
- KRAS (KRas proto-oncogene, GTPase)
- NAMPT (nicotinamide phosphoribosyltransferase)
- AMH (anti-Mullerian hormone)
- FASLG (Fas ligand)
- SST (somatostatin)
- BPI (bactericidal permeability increasing protein)
- NR1I2 (nuclear receptor subfamily 1 group I member 2)
- IL10 (interleukin 10)
- GHRL (ghrelin and obestatin prepropeptide)
- APP (amyloid beta precursor protein)
- PRTN3 (proteinase 3)
- BACE1 (beta-secretase 1)
- TLR8 (toll like receptor 8)
- EBAG9 (estrogen receptor binding site associated antigen 9)
- IFN1@ (interferon, type 1, cluster)
- C3 (complement C3)
- ADGRB1 (adhesion G protein-coupled receptor B1)
- CNOT8 (CCR4-NOT transcription complex subunit 8)
